SAP30 (Sin3A associated protein 30) (part 4 of 6)
Homo sapiens, GTRD 20.06

Method: at least one ChIP-seq meta-cluster of the factor in the promoter, -1000 to +100 bp from the transcription start site

Bound genes, continued:
HRAS, HRC, HRH2, HRH3, HROB, HS2ST1, HS3ST1, HS3ST2, HS3ST3A1, HS3ST3B1, HS3ST4, HS3ST5, HS6ST3, HSBP1, HSCB, HSD11B1-AS1, HSD11B1L, HSD11B2, HSD17B10, HSD17B11, HSD17B12, HSD17B14, HSD17B3, HSD17B6, HSD17B7,
HSD3B7, HSDL1, HSDL2, HSF1, HSF2BP, HSP90AA1, HSP90AB1, HSP90B1, HSPA12A, HSPA13, HSPA14, HSPA1A, HSPA1B, HSPA1L, HSPA2, HSPA2-AS1, HSPA4, HSPA4L, HSPA5, HSPA5-DT, HSPA8, HSPA9, HSPB1, HSPB6, HSPBAP1,
HSPBP1, HSPD1, HSPE1, HSPE1-MOB4, HSPG2, HSPH1, HTATIP2, HTD2, HTR1A, HTR3A, HTR5A, HTR7, HTR7P1, HTRA2, HTT, HTT-AS, HUNK, HUS1, HVCN1, HYAL1, HYAL2, HYAL3, HYAL4, HYCC1, HYCC2,
HYDIN, HYI, HYKK, HYOU1, HYPK, IAH1, IARS1, IARS2, IBA57, IBA57-DT, IBTK, ICA1, ICA1L, ICAM1, ICAM4-AS1, ICAM5, ICE1, ICE2, ICMT, ICMT-DT, ID1, ID2, ID2-AS1, IDE, IDH1,
IDH1-AS1, IDH2, IDH3A, IDH3B, IDH3G, IDI1, IDO1, IDUA, IER3, IER3IP1, IER5, IFFO2, IFI16, IFI27L1, IFI27L2, IFI30, IFI35, IFIT3, IFIT5, IFITM1, IFITM2, IFITM3, IFNAR1, IFNGR1, IFRD1,
IFRD2, IFT122, IFT140, IFT172, IFT20, IFT22, IFT27, IFT38, IFT43, IFT46, IFT52, IFT54, IFT56, IFT57, IFT70B, IFT74, IFT74-AS1, IFT80, IFT81, IFT88, IFTAP, IGDCC3, IGDCC4, IGF1, IGF1R,
IGF2BP1, IGF2BP2, IGF2BP2-AS1, IGF2BP3, IGF2R, IGFBP2, IGFBP4, IGFBP6, IGFBP7, IGFL4, IGFLR1, IGFN1, IGHMBP2, IGLV1-36, IGLV11-55, IGLV4-69, IGLV6-57, IGSF1, IGSF11, IGSF11-AS1, IGSF3, IGSF8, IGSF9, IGSF9B, IK,
IKBIP, IKBKB, IKBKB-DT, IKBKE, IKBKG, IKZF1, IKZF2, IKZF4, IKZF5, IL10RA, IL10RB, IL11, IL11RA, IL12RB2, IL15, IL15RA, IL17A, IL17D, IL17RA, IL17RB, IL17RC, IL17RD, IL17REL, IL19, IL1RAP,
IL23A, IL2RA, IL34, IL4I1, IL4R, IL5, IL5RA, IL6R, IL6ST, IL6ST-DT, IL7, IL7R, IL9R, ILDR2, ILF2, ILF3, ILF3-DT, ILK, ILRUN, ILRUN-AS1, IMMP1L, IMMP2L, IMMT, IMP3, IMP4,
IMPA1, IMPA2, IMPACT, IMPDH1, IMPDH2, IMPG1, INA, INAFM1, INAFM2, INCA1, INCENP, ING1, ING2, ING3, ING5, INHBA, INIP, INKA1, INKA2, INKA2-AS1, INO80, INO80B, INO80B-WBP1, INO80C, INO80D,
INO80E, INPP1, INPP4A, INPP5A, INPP5B, INPP5D, INPP5F, INPP5K, INPPL1, INSC, INSIG1, INSIG2, INSRR, INSYN1, INTS1, INTS10, INTS11, INTS12, INTS13, INTS14, INTS2, INTS3, INTS4, INTS6, INTS6-AS1,
INTS6L, INTS6L-AS1, INTS7, INTS8, INTS9, INTU, INVS, IP6K1, IP6K2, IPCEF1, IPMK, IPO11, IPO13, IPO4, IPO5, IPO7, IPO8, IPO9-AS1, IPPK, IQANK1, IQCB1, IQCC, IQCE, IQCH, IQCH-AS1,
IQCK, IQCN, IQGAP1, IQGAP2, IQGAP3, IQSEC1, IQSEC2, IQSEC3-AS3, IQUB, IRAG1-AS1, IRAK1, IRAK1BP1, IRAK4, IREB2, IRF1, IRF2, IRF2-DT, IRF2BP1, IRF2BP2, IRF2BPL, IRF3, IRF4, IRF6, IRF7, IRF9,
IRGQ, IRS2, IRS4, IRX2, IRX3, IRX4, IRX5, ISCA1, ISCA2, ISCU, ISG15, ISG20, ISG20L2, ISL1, ISL1-DT, ISLR2, ISM1, ISOC2, IST1, ISY1, ISY1-RAB43, ISYNA1, ITCH, ITFG1, ITFG2,
ITFG2-AS1, ITGA1, ITGA10, ITGA2B, ITGA3, ITGA5, ITGA6, ITGA7, ITGA9, ITGA9-AS1, ITGAE, ITGAM, ITGAV, ITGB1, ITGB1-DT, ITGB1BP1, ITGB3BP, ITGB4, ITGB5, ITGB6, ITGB7, ITGB8, ITGB8-AS1, ITK, ITM2A,
ITM2B, ITM2C, ITPA, ITPK1, ITPKA, ITPR1, ITPR1-DT, ITPR2, ITPR3, ITPRID2, ITPRIP, ITPRIPL1, ITSN1, ITSN2, IVNS1ABP, IWS1, IZUMO1, IZUMO4, JADE1, JADE2, JAG1, JAG2, JAGN1, JAK2, JAK3,
JAKMIP1, JAKMIP1-DT, JAKMIP2-AS1, JAM3, JARID2, JARID2-AS1, JAZF1, JDP2, JKAMP, JMJD1C, JMJD4, JMJD6, JMJD7, JMJD7-PLA2G4B, JMY, JOSD1, JPH2, JPH3, JPT1, JPX, JRKL, JSRP1, JTB, JTB-DT, JUND,
JUP, KALRN, KANK1, KANK2, KANK3, KANSL1, KANSL1-AS1, KANSL1L, KANSL2, KANSL3, KANTR, KARS1, KAT14, KAT2A, KAT2B, KAT5, KAT6A, KAT6B, KAT7, KAT8, KATNA1, KATNAL1, KATNAL2, KATNB1, KATNBL1,
KATNIP, KAZALD1, KAZALD1-DT, KAZN, KBTBD11-OT1, KBTBD2, KBTBD3, KBTBD4, KBTBD6, KBTBD6-DT, KBTBD8, KC6, KCMF1, KCNA1, KCNAB1, KCNAB2, KCNB1, KCNB2, KCNC1, KCNC2, KCNC3, KCNC4, KCNC4-DT, KCND1, KCND2,
KCND3, KCND3-IT1, KCNF1, KCNG1, KCNG3, KCNH1, KCNH2, KCNH3, KCNH4, KCNH5, KCNH6, KCNH7, KCNIP2, KCNIP2-AS1, KCNIP4, KCNJ10, KCNJ2, KCNJ2-AS1, KCNJ3, KCNJ5, KCNJ6, KCNK1, KCNK10, KCNK12, KCNK6,
KCNMA1, KCNMA1-AS1, KCNMB4, KCNN2, KCNN3, KCNQ1OT1, KCNQ2, KCNQ4, KCNQ5, KCNS2, KCNT2, KCP, KCTD1, KCTD10, KCTD11, KCTD12, KCTD13, KCTD14, KCTD15, KCTD16, KCTD18, KCTD2, KCTD20, KCTD21, KCTD21-AS1,
KCTD3, KCTD5, KCTD6, KCTD7, KCTD8, KCTD9, KDELR1, KDELR3, KDF1, KDM1B, KDM2A, KDM2B, KDM3A, KDM3B, KDM4A, KDM4B, KDM4C, KDM4D, KDM5A, KDM5B, KDM5C, KDM6B, KDM7A, KDM8, KDSR,
KDSR-DT, KEAP1, KF459542.1, KHDC1, KHDC4, KHDRBS1, KHDRBS2, KHDRBS3, KHNYN, KHSRP, KIAA0040, KIAA0319, KIAA0319L, KIAA0408, KIAA0513, KIAA0586, KIAA0753, KIAA0825, KIAA0930, KIAA1143, KIAA1191, KIAA1191P2, KIAA1328, KIAA1549, KIAA1586,
KIAA1671, KIAA1958, KIAA2012, KIAA2013, KICS2, KIDINS220, KIF11, KIF13A, KIF13B, KIF14, KIF15, KIF17, KIF18A, KIF18B, KIF1A, KIF1B, KIF20A, KIF20B, KIF21A, KIF21B, KIF22, KIF23, KIF23-AS1, KIF26B, KIF2A,
KIF2C, KIF3A, KIF3B, KIF3C, KIF4A, KIF5B, KIF6, KIF7, KIF9, KIFAP3, KIFBP, KIFC1, KIFC2, KIFC3, KIN, KIRREL2, KIRREL3, KISS1R, KITLG, KIZ, KLC1, KLC2, KLC4, KLF1, KLF10,
KLF11, KLF13, KLF14, KLF15, KLF16, KLF2, KLF2-DT, KLF3, KLF4, KLF5, KLF6, KLF9, KLHDC1, KLHDC10, KLHDC2, KLHDC3, KLHDC4, KLHDC7A, KLHDC8B, KLHDC9, KLHL12, KLHL13, KLHL18, KLHL2, KLHL21,
KLHL22, KLHL24, KLHL26, KLHL27, KLHL28, KLHL3, KLHL32, KLHL36, KLHL4, KLHL41, KLHL42, KLHL7, KLHL8, KLK10, KLK11, KLK13, KLK2, KLK4, KLK8, KLKP1, KLLN, KLRG1, KMO, KMT2A, KMT2B,
KMT2C, KMT2D, KMT2E, KMT5A, KMT5B, KMT5C, KNDC1, KNL1, KNOP1, KNSTRN, KNTC1, KPNA1, KPNA2, KPNA3, KPNA4, KPNA5, KPNA6, KPNB1, KPTN, KRABD3, KRABD4, KRABD5, KRAS, KREMEN2, KRI1,
KRT15, KRT16P6, KRT18, KRT19, KRT2, KRT8, KRT86, KRTAP10-1, KRTAP22-2, KRTAP4-9, KRTCAP2, KSR1, KSR2, KTI12, KTN1, KTN1-AS1, KXD1, KYAT1, KYAT3, L1TD1, L2HGDH, L3HYPDH, L3MBTL1, L3MBTL2, L3MBTL4,
LACTB, LACTB2, LACTB2-AS1, LAMA3, LAMA4, LAMB1, LAMB2, LAMC1, LAMC2, LAMP1, LAMP3, LAMTOR1, LAMTOR2, LAMTOR3, LAMTOR4, LAMTOR5, LAMTOR5-AS1, LANCL1, LANCL2, LAP3, LAPTM4A, LAPTM4B, LARGE1, LARGE2, LARP1,
LARP4, LARP6, LARP7, LARS1, LARS2, LAS1L, LATS1, LAYN, LBH, LBHD1, LBR, LBX1-AS1, LBX2, LCA5, LCA5L, LCDR, LCE2A, LCK, LCLAT1, LCMT1-AS1, LCMT2, LCN2, LCOR, LCORL, LCP1,
LDAF1, LDAH, LDB1, LDB2, LDHA, LDHB, LDHD, LDLR, LDLRAD4, LDOC1, LEF1, LEF1-AS1, LEKR1, LEMD1, LEMD1-DT, LEMD2, LENG1, LENG8, LENG8-AS1, LENG9, LEO1, LEPR, LEPROT, LEPROTL1, LETM2,
LETMD1, LFNG, LGALS1, LGALS3BP, LGALS8, LGALS8-AS1, LGALSL, LGI2, LGI3, LGI4, LGR4-AS1, LGR6, LGSN, LHFPL2, LHFPL4, LHFPL5, LHFPL6, LHX2, LHX4, LHX5, LHX6, LIAS, LIAT1, LIF-AS2, LIFR-AS1,
LIG1, LIG3, LIG4, LIMA1, LIMCH1, LIMD1, LIMD2, LIMK1, LIMK2, LIMS1, LIMS2, LIN37, LIN52, LIN54, LIN7A, LIN7B, LIN7C, LIN9, LINC-PINT, LINC00028, LINC00051, LINC00161, LINC00173, LINC00184, LINC00200,
LINC00240, LINC00327, LINC00339, LINC00467, LINC00471, LINC00485, LINC00492, LINC00513, LINC00523, LINC00528, LINC00533, LINC00539, LINC00540, LINC00574, LINC00602, LINC00612, LINC00620, LINC00629, LINC00632, LINC00642, LINC00652, LINC00654, LINC00656, LINC00662, LINC00665,
LINC00667, LINC00680, LINC00689, LINC00845, LINC00847, LINC00853, LINC00877, LINC00881, LINC00886, LINC00896, LINC00898, LINC00904, LINC00906, LINC00910, LINC00921, LINC00926, LINC00933, LINC00939, LINC00941, LINC00951, LINC00957, LINC00958, LINC00964, LINC00993, LINC01003,
LINC01011, LINC01029, LINC01089, LINC01091, LINC01097, LINC01101, LINC01115, LINC01126, LINC01128, LINC01132, LINC01134, LINC01144, LINC01149, LINC01152, LINC01169, LINC01194, LINC01224, LINC01234, LINC01275, LINC01278, LINC01287, LINC01305, LINC01315, LINC01353, LINC01359,
LINC01376, LINC01391, LINC01409, LINC01410, LINC01431, LINC01446, LINC01460, LINC01465, LINC01494, LINC01503, LINC01504, LINC01508, LINC01531, LINC01547, LINC01551, LINC01558, LINC01566, LINC01572, LINC01585, LINC01586, LINC01607, LINC01619, LINC01635, LINC01664, LINC01694,
LINC01703, LINC01707, LINC01730, LINC01737, LINC01770, LINC01775, LINC01778, LINC01779, LINC01780, LINC01843, LINC01844, LINC01852, LINC01856, LINC01895, LINC01898, LINC01902, LINC01914, LINC01962, LINC01970, LINC01992, LINC01993, LINC02014, LINC02018, LINC02024, LINC02029,
LINC02076, LINC02139, LINC02166, LINC02168, LINC02179, LINC02200, LINC02205, LINC02210, LINC02213, LINC02226, LINC02281, LINC02288, LINC02325, LINC02352, LINC02356, LINC02360, LINC02381, LINC02404, LINC02408, LINC02453, LINC02461, LINC02473, LINC02476, LINC02482, LINC02546,
LINC02552, LINC02560, LINC02569, LINC02572, LINC02577, LINC02579, LINC02593, LINC02608, LINC02609, LINC02610, LINC02613, LINC02614, LINC02633, LINC02648, LINC02709, LINC02722, LINC02731, LINC02735, LINC02739, LINC02747, LINC02749, LINC02755, LINC02762, LINC02844, LINC02846,
LINC02851, LINC02864, LINC02882, LINC02901, LINC02965, LINC02980, LINC02985, LINC02987, LINC03002, LINC03008, LINC03009, LINC03011, LINC03013, LINC03014, LINC03015, LINC03021, LINC03100, LINC03143, LINC03146, LINC03235, LINGO1, LINS1, LIPA, LIPC-AS1, LIPE,
LIPG, LIPT1, LIPT2, LIPT2-AS1, LITAF, LIX1, LIX1L, LIX1L-AS1, LKAAEAR1, LL0XNC01-250H12.3, LLGL1, LLGL2, LLPH, LLPH-DT, LMAN1L, LMAN2, LMBR1, LMBR1L, LMBRD1, LMBRD2, LMF1, LMF2, LMLN, LMNA, LMNB1,
LMNB1-DT, LMNB2, LMNTD2, LMO2, LMO3, LMO4, LMO7, LMO7-AS1, LMOD1, LMTK1, LMTK3, LMX1A, LNC-LBCS, LNCATV, LNCMB1, LNCTAM34A, LNP1, LNPEP, LNPK, LNX1, LNX1-AS2, LNX2, LOC100128093, LOC100128293, LOC100128770,
LOC100129434, LOC100130357, LOC100130612, LOC100132659, LOC100288416, LOC100288637, LOC100289230, LOC100420680, LOC100420839, LOC100422399, LOC100505942, LOC100506235, LOC100507053, LOC100507250, LOC100652758, LOC100996437, LOC100996660, LOC101060042, LOC101926948, LOC101927143, LOC101927259, LOC101927344, LOC101927495, LOC101927572, LOC101927609,
LOC101927687, LOC101927793, LOC101927993, LOC101928053, LOC101928087, LOC101928254, LOC101928450, LOC101928499, LOC101928532, LOC101928596, LOC101928965, LOC101929073, LOC101929270, LOC101929408, LOC101929566, LOC101929609, LOC101929657, LOC102606466, LOC102723305, LOC102723324, LOC102723536, LOC102723944, LOC102724159, LOC105274304, LOC105369728,
LOC105369885, LOC105370103, LOC105370532, LOC105370802, LOC105370921, LOC105371006, LOC105371062, LOC105371083, LOC105371129, LOC105371240, LOC105371430, LOC105371899, LOC105372132, LOC105372165, LOC105372295, LOC105372430, LOC105372480, LOC105372969, LOC105373346, LOC105373418, LOC105373974, LOC105374655, LOC105374796, LOC105374943, LOC105375168,
LOC105375992, LOC105376805, LOC105377134, LOC105377155, LOC105379327, LOC107984851, LOC107984918, LOC107984948, LOC107985020, LOC107985101, LOC107985532, LOC107986178, LOC107986277, LOC112268411, LOC115308161, LOC117779438, LOC122455340, LOC122526780, LOC124900193, LOC124900217, LOC124900247, LOC124900275, LOC124900306, LOC124900339, LOC124900370,
LOC124900372, LOC124900430, LOC124900448, LOC124901355, LOC124901405, LOC124902108, LOC124902280, LOC124902453, LOC124902629, LOC124902727, LOC124902769, LOC124902825, LOC124902860, LOC124902888, LOC124903031, LOC124903629, LOC124903667, LOC124903670, LOC124903852, LOC124903931, LOC124904039, LOC124904048, LOC124904332, LOC124904522, LOC124904553,
LOC124904642, LOC124904695, LOC124904795, LOC124904917, LOC124905013, LOC124905291, LOC124906209, LOC124906712, LOC124907725, LOC124907890, LOC124909376, LOC127814295, LOC153910, LOC284788, LOC284798, LOC645967, LOC729732, LOC730098, LOC93429, LOH12CR2, LONP1, LONP2, LONRF1, LONRF3, LOX,
LOXL2, LOXL3, LOXL4, LPAR2, LPAR3, LPCAT1, LPCAT3, LPCAT4, LPGAT1, LPGAT1-AS1, LPIN1, LPIN2, LPP, LPXN, LRAT, LRBA, LRCH3, LRCH4, LRFN2, LRFN4, LRFN5, LRG1, LRGUK, LRIG1, LRIG2,
LRIG2-DT, LRIG3, LRIG3-DT, LRP1, LRP10, LRP11, LRP12, LRP1B, LRP2, LRP2BP, LRP3, LRP4-AS1, LRP5L, LRP6, LRP8, LRPAP1, LRR1, LRRC1, LRRC14, LRRC15, LRRC17, LRRC20, LRRC23, LRRC27, LRRC37A16P,
LRRC37A17P, LRRC37A3, LRRC37A5P, LRRC37A6P, LRRC37B, LRRC38, LRRC3B, LRRC41, LRRC42, LRRC43, LRRC45, LRRC46, LRRC47, LRRC49, LRRC4B, LRRC4C, LRRC51, LRRC52, LRRC57, LRRC58, LRRC59, LRRC61, LRRC7-AS1, LRRC71, LRRC73,
LRRC74B, LRRC75A, LRRC75B, LRRC8A, LRRC8B, LRRC8C, LRRC8C-DT, LRRC8D, LRRC8E, LRRC9, LRRCC1, LRRFIP2, LRRIQ1, LRRIQ3, LRRK2, LRSAM1, LRTM2, LRWD1, LSAMP, LSG1, LSM1, LSM10, LSM11, LSM14A, LSM14B,
LSM2, LSM4, LSM5, LSM6, LSM7, LSM8, LSR, LSS, LTA4H, LTAP1, LTBP1, LTBP2, LTBP3, LTBP4, LTBR, LTK, LTO1, LTV1, LUC7L, LUC7L2, LUC7L3, LURAP1, LURAP1L, LUZP1, LUZP2,
LVRN, LY6G5B, LY6G5C, LY6S-AS1, LYAR, LYL1, LYN, LYNX1, LYPD3, LYPD5, LYPD6, LYPD6B, LYPLA2, LYPLAL1, LYPLAL1-DT, LYRM1, LYRM4, LYRM7, LYRM9, LYSET, LYSMD1, LYSMD2, LYSMD3, LYSMD4, LYST,
LZIC, LZTFL1, LZTR1, LZTS2, LZTS3, M6PR, MACC1, MACF1, MACIR, MACO1, MACROD1, MACROD2, MACROH2A1, MAD1L1, MAD2L1, MAD2L1BP, MADCAM1, MADD, MADD-AS1, MAEA, MAEL, MAF, MAF1, MAFA, MAFF,
MAFG, MAFK, MAGEA12, MAGED1, MAGED2, MAGEF1, MAGEL2, MAGI1, MAGI2, MAGI3, MAGOH, MAGOH-DT, MAGOHB, MAHAC, MAIP1, MAK, MAK16, MAL2, MALAT1, MALL, MALT1, MALT1-AS1, MAMDC4, MAML1, MAML3,
MAMSTR, MAN1A1, MAN1A2, MAN1B1, MAN1B1-DT, MAN1C1, MAN2A1, MAN2A2, MAN2B1, MAN2B2, MAN2C1, MANBA, MANBAL, MANCR, MANEA-DT, MANEAL, MANF, MANSC1, MAOA, MAP1A, MAP1LC3B, MAP1S, MAP2K2, MAP2K5, MAP2K6,
MAP2K7, MAP3K1, MAP3K10, MAP3K11, MAP3K12, MAP3K14, MAP3K2, MAP3K2-DT, MAP3K20, MAP3K21, MAP3K3, MAP3K4, MAP3K4-AS1, MAP3K6, MAP3K7, MAP3K8, MAP3K9, MAP3K9-DT, MAP4, MAP4K1, MAP4K1-AS1, MAP4K2, MAP4K3, MAP4K3-DT, MAP4K5,
MAP6D1, MAP7, MAP7-AS1, MAP7D1, MAP7D3, MAPDA, MAPK1, MAPK10, MAPK11, MAPK14, MAPK15, MAPK1IP1L, MAPK6, MAPK6-DT, MAPK7, MAPK8, MAPK8IP2, MAPK8IP3, MAPK9, MAPK9-DT, MAPKAP1, MAPKAPK3, MAPKAPK5, MAPKAPK5-AS1, MAPKBP1,
MAPRE2, MAPRE3, MARCHF10-DT, MARCHF2, MARCHF3, MARCHF4, MARCHF5, MARCHF6, MARCHF6-DT, MARCHF7, MARCHF8, MARCHF9, MARCKSL1, MARF1, MARK1, MARK2, MARK3, MARS1, MARS2, MARVELD1, MASP1, MAST1, MAST2, MAST4, MASTL,
MAT2A, MAT2B, MATCAP2, MATK, MATN1, MATN1-AS1, MATN4, MATR3, MAU2, MAVS, MAX, MAZ, MBD1, MBD3, MBD4, MBD5, MBD6, MBIP, MBL1P, MBLAC1, MBLAC2, MBNL1, MBNL2, MBNL3, MBOAT1,
MBOAT2, MBP, MBTD1, MBTPS1, MBTPS2, MC1R, MCAM, MCAT, MCC, MCCC1, MCCC2, MCEE, MCF2L, MCF2L2, MCF2L2P1, MCFD2, MCM10, MCM2, MCM3AP, MCM3AP-AS1, MCM4, MCM5, MCM7, MCM8, MCM8-AS1,
MCM9, MCMBP, MCMDC2, MCOLN1, MCOLN2, MCPH1, MCPH1-DT, MCRIP1, MCRIP2, MCRS1, MCTP1, MCTS1, MCTS2, MCU, MCUB, MCUR1, MDC1, MDFI, MDFIC, MDGA1, MDGA2, MDH1, MDH1B, MDH2, MDK,
MDM2, MDM4, MDN1, MDP1, MDS2, ME1, ME2, ME3, MEA1, MEAF6, MEAK7, MECOM, MECP2, MECR, MED10, MED12, MED12L, MED13, MED14, MED15, MED16, MED17, MED18, MED19, MED20,
MED21, MED22, MED23, MED24, MED25, MED26, MED27, MED28, MED28-DT, MED28P3, MED29, MED31, MED4, MED7, MED8, MEF2A, MEF2C, MEF2C-AS1, MEF2D, MEGF10, MEGF11, MEGF6, MEGF8, MEGF9, MEIG1,
MEIOB, MEIS1, MEIS2, MEIS3, MELK, MEMO1, MEN1, MEOX2, MEP1B, MEPCE, MESP2, MEST, METAP1, METAP1D, Metazoa_SRP, METRNL, METTL1, METTL13, METTL14, METTL14-DT, METTL15, METTL16, METTL17, METTL18, METTL21A,
METTL23, METTL25, METTL25B, METTL26, METTL27, METTL2A, METTL2B, METTL3, METTL4, METTL5, METTL6, METTL8, METTL9, MEX3A, MEX3B, MEX3C, MEX3D, MFAP2, MFAP3, MFF-DT, MFGE8, MFN1, MFN2, MFNG, MFSD1,
MFSD11, MFSD12, MFSD6, MFSD8, MGA, MGAT1, MGAT2, MGAT4A, MGAT4B, MGAT5, MGC12916, MGME1, MGRN1, MGST2, MGST3, MHENCR, MIA, MIA2, MIA2-AS1, MIA3, MIAT, MIB1, MIB2, MICA, MICA-AS1,
MICAL1, MICAL2, MICAL3, MICALL2, MICB, MICOS10, MICOS10-DT, MICOS13, MICU2, MID1, MID1IP1, MID2, MIDEAS, MIDEAS-AS1, MIDN, MIEF1, MIEF2, MIER1, MIF, MIF4GD, MIF4GD-DT, MIGA1, MIGA2, MIIP, MILR1,
MIMS1, MINCR, MINDY1, MINDY2, MINDY2-DT, MINDY3, MINDY4, MINK1, MIOS, MIP, MIPEP, MIPEPP3, MIR100HG, MIR103A1, MIR103B1, MIR106AHG, MIR1205, MIR1224, MIR1225, MIR124-2HG, MIR1258, MIR125B1, MIR1282, MIR1284, MIR1289-1,
MIR129-1, MIR1299, MIR1302-3, MIR1303, MIR130A, MIR130AHG, MIR132, MIR1343, MIR142HG, MIR145, MIR1470, MIR148A, MIR148B, MIR150, MIR152, MIR1538, MIR17HG, MIR181B2, MIR184, MIR191, MIR193A, MIR193B, MIR193BHG, MIR210, MIR210HG,
MIR2113HG, MIR212, MIR223HG, MIR2276, MIR22HG, MIR301B, MIR302D, MIR3124, MIR3147, MIR3147HG, MIR3153, MIR3155A, MIR3166, MIR3174, MIR3181, MIR3188, MIR3199-2, MIR320A, MIR345, MIR3621, MIR3659HG, MIR3661, MIR3665, MIR3667HG, MIR367,
MIR3675, MIR3678, MIR3681HG, MIR3684, MIR378A, MIR378D2HG, MIR3913-1, MIR3928, MIR3936HG, MIR3939, MIR3976, MIR422A, MIR425, MIR4255, MIR4258, MIR4259, MIR4281, MIR4311, MIR4434, MIR4449, MIR4466, MIR4470, MIR4477A, MIR4479, MIR4482,
MIR449C, MIR4500HG, MIR4505, MIR4512, MIR4515, MIR451B, MIR4520-2, MIR4521, MIR4526, MIR4531, MIR4536-1, MIR4659B, MIR4664, MIR4665, MIR4690, MIR4706, MIR4710, MIR4715, MIR4716, MIR4727, MIR4729, MIR4733, MIR4733HG, MIR4734, MIR4754,
MIR4757, MIR4762, MIR4766, MIR4767, MIR4783, MIR4787, MIR4795, MIR4802, MIR4999, MIR499A, MIR5091, MIR5093, MIR5188, MIR5189, MIR548AL, MIR548AU, MIR548AW, MIR548AY, MIR5680, MIR5696, MIR5700, MIR574, MIR5787, MIR6078, MIR6089,
MIR616, MIR618, MIR623, MIR635, MIR638, MIR6508, MIR670HG, MIR6752, MIR6781, MIR6790, MIR6799, MIR6833, MIR6853, MIR6892, MIR7-3, MIR7-3HG, MIR7155, MIR765, MIR7973-2, MIR7976, MIR9-3HG, MIR933, MIRLET7A2, MIRLET7I, MIRLET7IHG,
MIS12, MIS18A, MIS18BP1, MISFA, MISO1, MISP3, MITD1, MITF, MIX23, MKI67, MKKS, MKLN1, MKLN1-AS, MKNK1, MKNK2, MKRN1, MKRN2, MKRN3, MKS1, MLANA, MLEC, MLF1, MLF1-DT, MLF2, MLH1,
MLH3, MLKL, MLLT10, MLLT3, MLLT6, MLPH, MLST8, MLX, MLXIP, MLXIPL, MLYCD, MMAB, MMACHC, MMADHC, MME, MMEL1, MMGT1, MMP10, MMP11, MMP13, MMP14, MMP15, MMP16, MMP2, MMP24OS,
MMP25, MMS19, MMS22L, MMUT, MN1, MNAT1, MND1, MNMIP1, MNS1, MNT, MNX1, MOAP1, MOB1A, MOB1B, MOB3A, MOB3C, MOB4, MOCOS, MOCS2, MOCS2-DT, MOCS3, MOGS, MOK, MON1A, MON1B,
MORC2, MORC3, MORF4L1, MORF4L2, MORN1, MORN2, MORN4, MORN5, MOSMO, MOSPD2, MOSPD3, MOV10, MOV10L1, MOXD1, MPC1, MPC2, MPDU1, MPDU1-AS1, MPHOSPH10, MPHOSPH8, MPHOSPH9, MPI, MPIG6B, MPLKIP, MPND,
MPP1, MPP2, MPP3, MPPED2, MPRIP, MPV17, MPV17L2, MPZL1, MPZL2, MPZL3, MR1, MRAP2, MRAS, MRC2, MRE11, MREG, MRFAP1, MRFAP1L2, MRGPRF-AS1, MRM1, MRM2, MRM3, MRNIP, MRNIP-DT, MROCKI,
MROH1, MROH6, MROH8, MRPL1, MRPL10, MRPL11, MRPL13, MRPL14, MRPL15, MRPL16, MRPL17, MRPL18, MRPL19, MRPL2, MRPL20, MRPL20-AS1, MRPL21, MRPL24, MRPL27, MRPL28, MRPL3, MRPL30, MRPL32, MRPL33, MRPL34,
MRPL35, MRPL36, MRPL37, MRPL39, MRPL4, MRPL40, MRPL41, MRPL42, MRPL43, MRPL44, MRPL46, MRPL47, MRPL49, MRPL50, MRPL51, MRPL52, MRPL53, MRPL54, MRPL55, MRPL57, MRPL57P3, MRPL9, MRPS10, MRPS11, MRPS12,
MRPS14, MRPS15, MRPS17, MRPS18A, MRPS18B, MRPS18C, MRPS2, MRPS21, MRPS22, MRPS23, MRPS24, MRPS26, MRPS27, MRPS28, MRPS30, MRPS30-DT, MRPS31, MRPS31P5, MRPS33, MRPS34, MRPS35, MRPS5, MRPS7, MRPS9, MRRF,
MRS2, MRTFA, MRTO4, MSANTD1, MSANTD2, MSANTD2-AS1, MSANTD3, MSANTD4, MSC, MSC-AS1, MSH2, MSH3, MSH4, MSH5, MSH5-SAPCD1, MSH6, MSI1, MSI2-AS1, MSL1, MSL2, MSL3, MSL3P1, MSMO1, MSMP, MSN,
MSRA, MSRB1, MSRB3, MST1, MST1R, MSTO1, MSX2, MT-CO1, MT-CYB, MT-ND4, MT-ND5, MT-ND6, MT-TA, MT-TC, MT-TE, MT-TH, MT-TL2, MT-TN, MT-TP, MT-TQ, MT-TS2, MT-TT, MT-TW, MT-TY, MT1F,
MT1H, MT1X, MT2A, MTA1-DT, MTA2, MTA3, MTAP, MTARC1, MTBP, MTCH1, MTCH2, MTCH2P3, MTCL1, MTCL2, MTCO1P31, MTCO3P12, MTCO3P20, MTCP1, MTCYBP21, MTCYBP34, MTDH, MTERF1, MTERF2, MTERF3, MTERF4,
MTF1, MTF2, MTFP1, MTFR1, MTFR1L, MTFR2, MTG1, MTHFD1, MTHFD1L, MTHFD2, MTHFD2L, MTHFR, MTHFS, MTHFSD, MTIF2, MTIF3, MTLN, MTMR1, MTMR10, MTMR14, MTMR2, MTMR4, MTMR8, MTMR9, MTNAP1,
MTND1P15, MTND5P11, MTND6P21, MTND6P4, MTNR1B, MTO1, MTOR, MTPAP, MTRES1, MTREX, MTRF1, MTRF1L, MTRFR, MTRR, MTSS1, MTTP, MTUS1, MTUS1-DT, MTUS2, MTUS2-AS2, MTX1, MTX3, MUC1, MUC12, MUC3A,
MUL1, MUS81, MUTYH, MVB12A, MVD, MVK, MVP, MX1, MX2, MXD1, MXD3, MXD4, MXI1, MXRA7, MYADM, MYB, MYBBP1A, MYBL1, MYBL2, MYBPC1, MYBPC2, MYC, MYCBP, MYCBP2, MYCBP2-AS1,
MYCL, MYCN, MYD88, MYDGF, MYG1, MYG1-AS1, MYH10, MYH14, MYH9, MYH9-DT, MYL10, MYL12-AS1, MYL12A, MYL12B, MYL3, MYL4, MYL5, MYL6, MYL6B, MYL6B-AS1, MYLK3, MYMK, MYMX, MYNN, MYO10,
MYO15A, MYO15B, MYO16, MYO18A, MYO18B, MYO19, MYO1A, MYO1B, MYO1B-AS1, MYO1C, MYO1D, MYO3A, MYO3B-AS1, MYO5A, MYO5B, MYO5C, MYO6, MYO7A, MYO9A, MYO9B, MYOCD, MYOF, MYORG, MYOZ3, MYPOP,
MYRIP, MZF1, MZT1, MZT2A, MZT2B, N4BP2, N4BP2L2, NAA10, NAA15, NAA20, NAA25, NAA30, NAA35, NAA38, NAA40, NAA50, NAA50P2, NAA60, NAA80, NAAA, NAALAD2, NAB1, NAB2, NABP1, NABP2,
NACA, NACAD, NACC2, NADK, NADK2, NADSYN1, NAE1, NAF1, NAGK, NAGLU, NAGPA, NAIF1, NALF1, NALT1, NAMPT, NAMPT-AS1, NAMPTP1, NANOG, NANOS1, NANP, NAP1L1, NAP1L4, NAPA, NAPB, NAPEPLD,
NAPG, NAPRT, NARF, NARF-AS2, NARS1, NARS2, NASP, NAT1, NAT10, NAT14, NAT16, NAT9, NATD1, NAV1, NAV2, NAV3, NAXD, NAXE, NBAS, NBEA, NBEAL1, NBEAL2, NBN, NBPF1, NBPF11,
NBPF12, NBPF25P, NBPF3, NBR1, NBR2, NCALD, NCAM1-AS2, NCAN, NCAPD2, NCAPD2P1, NCAPD3, NCAPG, NCAPG2, NCAPH, NCAPH2, NCBP1, NCBP2, NCBP2AS2, NCDN, NCEH1, NCF2, NCK1, NCK1-DT, NCKAP1L, NCKAP5-AS1,
NCKAP5-AS2, NCKAP5L, NCKIPSD, NCLN, NCMAP, NCOA1, NCOA2, NCOA3, NCOA4, NCOA5, NCOA6, NCOA7, NCOR1, NCOR2, NCR1, NCS1, NCSTN, NDC1, NDC80, NDE1, NDEL1, NDFIP2, NDFIP2-AS1, NDN, NDNF,
NDOR1, NDRG1, NDRG2, NDRG3, NDRG4, NDST1, NDST2, NDUFA1, NDUFA10, NDUFA11, NDUFA12, NDUFA13, NDUFA2, NDUFA3, NDUFA5, NDUFA6, NDUFA6-DT, NDUFA7, NDUFA8, NDUFA9, NDUFAB1, NDUFAF1, NDUFAF2, NDUFAF3, NDUFAF4,
NDUFAF5, NDUFAF6, NDUFAF7, NDUFAF8, NDUFB1, NDUFB11, NDUFB2, NDUFB2-AS1, NDUFB3, NDUFB4, NDUFB5, NDUFB6, NDUFB7, NDUFB8, NDUFB9, NDUFC1, NDUFS1, NDUFS2, NDUFS3, NDUFS4, NDUFS5, NDUFS6, NDUFS7, NDUFS8, NDUFV1,
NDUFV1-DT, NDUFV2, NDUFV2-AS1, NDUFV3, NEB, NEBL, NECAB1, NECAB3, NECAP1, NECAP2, NECTIN1, NECTIN2, NECTIN3, NECTIN4, NEDD1, NEDD4, NEDD4L, NEDD8, NEDD8-MDP1, NEFH, NEFM, NEGR1, NEIL1, NEIL3, NEK1,
NEK10, NEK11, NEK2, NEK2-DT, NEK4, NEK5, NEK6, NEK7, NEK8, NEK9, NELFA, NELFB, NELFCD, NELFE, NELL2, NEMF, NEMP1, NEMP2, NEMP2-DT, NENFP3, NEPRO-AS1, NES, NET1, NETO1, NETO2,
NEU1, NEURL2, NEURL3, NEURL4, NEUROD4, NEXMIF, NEXN, NF1, NFAT5, NFATC2, NFATC3, NFATC4, NFE2, NFE2L1, NFE2L1-DT, NFE2L2, NFE4, NFIA, NFIB, NFIB-AS1, NFIC, NFIL3, NFIX, NFKB1, NFKB2,
NFKBIA, NFKBIB, NFKBID, NFKBIL1, NFRKB, NFS1, NFX1, NFXL1, NFYA, NFYB, NFYC, NGDN, NGEF, NGFR, NGLY1, NGRN, NHEJ1, NHLRC1, NHLRC2, NHLRC3, NHP2, NHSL1, NHSL3, NIBAN1, NIBAN2,
NICN1, NID1, NIF3L1, NIFK, NIFK-AS1, NIM1K, NIN, NIP7, NIPA1, NIPAL1, NIPBL, NIPSNAP1, NIPSNAP3A, NIPSNAP3B, NIT1, NIT2, NKAIN1, NKAIN2, NKAIN3, NKAIN4, NKAP, NKAPD1, NKAPP1, NKIRAS1, NKIRAS2,
NKPD1, NKRF, NKTR, NKX2-2, NKX3-2, NLE1, NLGN1, NLGN2, NLGN4Y, NLK, NLN, NLRC5, NLRP1, NLRP14, NLRX1, NMBR, NMD3, NME1, NME1-NME2, NME2, NME3, NME4, NME5, NME6, NME7,
NME9, NMNAT1, NMRAL1, NMRK1, NMT1, NMT2, NMU, NMUR2, NNMT, NNT, NOA1, NOAZFP, NOB1, NOC2L, NOC3L, NOC4L, NOCT, NOD1, NOD2, NODAL, NOG, NOL12, NOL3, NOL4, NOL4L,
NOL6, NOL7, NOL8, NOLC1, NOM1, NONO, NOP10, NOP14, NOP16, NOP2, NOP35P1, NOP53, NOP56, NOP9, NOPCHAP1, NORAD, NOS1AP, NOS2P4, NOS3, NOSIP, NOSTRIN, NOTCH1, NOTCH2, NOTCH3, NOTUM,
NOVA1, NOVA1-DT, NOX5, NOXA1, NPAS1, NPAS2, NPAS3, NPAT, NPC1, NPC2, NPDC1, NPFF, NPHP1, NPHP3, NPHP3-ACAD11, NPHP3-AS1, NPHP4, NPHS1, NPIPB2, NPL, NPLOC4, NPM1P23, NPM2, NPM3, NPPB,
NPPC, NPR1, NPR3, NPRL2, NPRL3, NPTN, NPTX2, NPW, NPY1R, NQO1, NQO1-DT, NQO2, NQO2-AS1, NR1H2, NR1H3, NR2C1, NR2C2, NR2C2AP, NR2E1, NR2F1-AS1, NR2F2, NR2F2-AS1, NR2F6, NR3C1, NR3C2,
NR4A1, NR4A2, NR4A3, NR5A2, NR6A1, NRAS, NRAV, NRBP2, NRDC, NRDE2, NREP, NRF1, NRG1, NRG2, NRIP1, NRIP2, NRIP3, NRK, NRL, NRM, NRN1, NRN1L, NRP1, NRSN2, NRSN2-AS1,
NRXN1, NRXN1-DT, NRXN2, NSA2, NSD2, NSD3, NSDHL, NSFL1C, NSG2, NSL1, NSMCE1-DT, NSMCE2, NSMF, NSRP1, NSUN2, NSUN3, NSUN4, NSUN5, NSUN6, NT5C, NT5C2, NT5C3A, NT5C3B, NT5DC1, NT5DC2
